Organism: Mus musculus
Source: Alliance of Genome Resources curated wild-type expression
Aspect: anatomical structure

Genes expressed here (150):
- Gria2 (glutamate receptor, ionotropic, AMPA2 (alpha 2)): (TS23, RNA in situ) PMID:21267068
- Alx4 (aristaless-like homeobox 4): (TS23, RNA in situ) PMID:21267068
- Plekhh1 (pleckstrin homology, MyTH4 and FERM domain containing H1): (TS23, RNA in situ)
- Ptgfrn (prostaglandin F2 receptor negative regulator): (TS23, RNA in situ) PMID:21267068
- Gata3 (GATA binding protein 3): (TS23, RNA in situ)
- Dkk1 (dickkopf WNT signaling pathway inhibitor 1): (TS23, RNA in situ) PMID:21267068
- Pitx1 (paired-like homeodomain transcription factor 1): (TS23, RNA in situ) PMID:21267068; (TS23, RNA in situ) PMID:9226452
- Pitx2 (paired-like homeodomain transcription factor 2): (TS23, RNA in situ)
- Kif2c (kinesin family member 2C): (TS23, RNA in situ) PMID:21267068
- Cebpa (CCAAT/enhancer binding protein alpha): (TS23, RNA in situ)
- Sall3 (spalt like transcription factor 3): (TS23, RNA in situ) PMID:21267068
- Bub1 (BUB1, mitotic checkpoint serine/threonine kinase): (TS23, RNA in situ) PMID:21267068
- Bmerb1 (bMERB domain containing 1): (TS23, RNA in situ) PMID:21267068
- Isl1 (ISL1 transcription factor, LIM/homeodomain): (TS23, RNA in situ)
- Myl9 (myosin, light polypeptide 9, regulatory): (TS23, RNA in situ)
- Ptges (prostaglandin E synthase): (TS23, RNA in situ) PMID:21267068
- Lypd3 (Ly6/Plaur domain containing 3): (TS23, RNA in situ) PMID:21267068
- Tspan11 (tetraspanin 11): (TS23, RNA in situ) PMID:21267068
- Zeb2 (zinc finger E-box binding homeobox 2): (TS23, RNA in situ) PMID:21267068
- Mad2l2 (MAD2 mitotic arrest deficient-like 2): (TS23, RNA in situ) PMID:21267068
- Pdgfc (platelet-derived growth factor, C polypeptide): (TS23, RNA in situ) PMID:21267068
- Orc5 (origin recognition complex, subunit 5): (TS23, RNA in situ) PMID:21267068
- Pou3f3 (POU domain, class 3, transcription factor 3): (TS23, RNA in situ) PMID:21267068
- Ankrd22 (ankyrin repeat domain 22): (TS23, RNA in situ)
- Rap1gds1 (RAP1, GTP-GDP dissociation stimulator 1): (TS23, RNA in situ) PMID:21267068
- Nbl1 (NBL1, DAN family BMP antagonist): (TS23, RNA in situ) PMID:21267068
- Mdk (midkine): (TS23, RNA in situ) PMID:21267068
- Prr5l (proline rich 5 like): (TS23, RNA in situ) PMID:21267068
- Tox3 (TOX high mobility group box family member 3): (TS23, RNA in situ) PMID:21267068
- Tshz1 (teashirt zinc finger family member 1): (TS23, RNA in situ) PMID:21267068
- Mllt3 (myeloid/lymphoid or mixed-lineage leukemia; translocated to, 3): (TS23, RNA in situ) PMID:21267068
- Atp1b1 (ATPase, Na+/K+ transporting, beta 1 polypeptide): (TS23, RNA in situ)
- Apln (apelin): (TS23, RNA in situ) PMID:21267068
- Slc5a11 (solute carrier family 5 (sodium/glucose cotransporter), member 11): (TS23, RNA in situ) PMID:21267068
- Hoxa13 (homeobox A13): (TS23, RNA in situ) PMID:21267068
- Gpc4 (glypican 4): (TS23, RNA in situ) PMID:21267068
- Sepsecs (Sep (O-phosphoserine) tRNA:Sec (selenocysteine) tRNA synthase): (TS23, RNA in situ) PMID:21267068
- Cachd1 (cache domain containing 1): (TS23, RNA in situ) PMID:21267068
- Nrn1 (neuritin 1): (TS23, RNA in situ) PMID:21267068
- Tbx4 (T-box 4): (TS23, RNA in situ) PMID:21267068
- Cxcl12 (C-X-C motif chemokine ligand 12): (TS23, RNA in situ) PMID:21267068
- Rai14 (retinoic acid induced 14): (TS23, RNA in situ) PMID:21267068
- Plpp3 (phospholipid phosphatase 3): (TS23, RNA in situ) PMID:21267068
- Ppme1 (protein phosphatase methylesterase 1): (TS23, RNA in situ) PMID:21267068
- Slc26a7 (solute carrier family 26, member 7): (TS23, RNA in situ) PMID:21267068
- Itga6 (integrin alpha 6): (TS23, RNA in situ) PMID:21267068
- Rmdn2 (regulator of microtubule dynamics 2): (TS23, RNA in situ) PMID:21267068
- Tcp11l2 (t-complex 11 (mouse) like 2): (TS23, RNA in situ) PMID:21267068
- Sostdc1 (sclerostin domain containing 1): (TS23, RNA in situ) PMID:21267068
- Chst15 (carbohydrate sulfotransferase 15): (TS23, RNA in situ) PMID:21267068
- Zcchc18 (zinc finger, CCHC domain containing 18): (TS23, RNA in situ) PMID:21267068
- Notum (notum palmitoleoyl-protein carboxylesterase): (TS23, RNA in situ) PMID:21267068
- Lin7a (lin-7 homolog A, crumbs cell polarity complex component): (TS23, RNA in situ) PMID:21267068
- Meis1 (Meis homeobox 1): (TS23, RNA in situ)
- Inpp4b (inositol polyphosphate-4-phosphatase, type II): (TS23, RNA in situ) PMID:21267068
- Enpp2 (ectonucleotide pyrophosphatase/phosphodiesterase 2): (TS23, RNA in situ) PMID:21267068
- Ggt7 (gamma-glutamyltransferase 7): (TS23, RNA in situ) PMID:21267068
- Inhba (inhibin beta-A): (TS23, RNA in situ) PMID:21267068
- Zfp663 (zinc finger protein 663): (TS23, RNA in situ) PMID:21267068
- Apod (apolipoprotein D): (TS23, RNA in situ) PMID:21267068
- Tox (thymocyte selection-associated high mobility group box): (TS23, RNA in situ) PMID:21267068
- Rtn1 (reticulon 1): (TS23, RNA in situ) PMID:21267068
- Rspo3 (R-spondin 3): (TS23, RNA in situ) PMID:21267068
- Tbx18 (T-box18): (TS23, RNA in situ) PMID:21267068
- Adarb2 (adenosine deaminase, RNA-specific, B2): (TS23, RNA in situ) PMID:21267068
- Ezr (ezrin): (TS23, RNA in situ) PMID:21267068
- 6720475J19Rik (RIKEN cDNA 6720475J19 gene): (TS23, RNA in situ) PMID:21267068
- Prickle1 (prickle planar cell polarity protein 1): (TS23, RNA in situ) PMID:21267068
- Bltp2 (bridge-like lipid transfer protein family member 2): (TS23, RNA in situ) PMID:21267068
- Serpine2 (serine (or cysteine) peptidase inhibitor, clade E, member 2): (TS23, RNA in situ) PMID:21267068
- Foxq1 (forkhead box Q1): (TS23, RNA in situ) PMID:21267068
- Scrn1 (secernin 1): (TS23, RNA in situ) PMID:21267068
- Parp8 (poly (ADP-ribose) polymerase family, member 8): (TS23, RNA in situ) PMID:21267068
- Tcf7 (transcription factor 7, T cell specific): (TS23, RNA in situ)
- Six6 (sine oculis-related homeobox 6): (TS23, RNA in situ)
- Stxbp6 (syntaxin binding protein 6 (amisyn)): (TS23, RNA in situ) PMID:21267068
- Zfp462 (zinc finger protein 462): (TS23, RNA in situ) PMID:21267068
- Muc15 (mucin 15): (TS23, RNA in situ)
- Snurf (SNRPN upstream reading frame): (TS23, RNA in situ) PMID:21267068
- Cpm (carboxypeptidase M): (TS23, RNA in situ) PMID:21267068
- Crlf1 (cytokine receptor-like factor 1): (TS23, RNA in situ) PMID:21267068
- Bambi (BMP and activin membrane-bound inhibitor): (TS23, RNA in situ) PMID:21267068
- Washc5 (WASH complex subunit 5): (TS23, RNA in situ) PMID:21267068
- Nr3c1 (nuclear receptor subfamily 3, group C, member 1): (TS23, RNA in situ)
- Epha7 (Eph receptor A7): (TS23, RNA in situ) PMID:21267068
- Cttnbp2 (cortactin binding protein 2): (TS23, RNA in situ) PMID:21267068
- Lcor (ligand dependent nuclear receptor corepressor): (TS23, RNA in situ)
- Foxf2 (forkhead box F2): (TS23, RNA in situ) PMID:21267068
- Fhl1 (four and a half LIM domains 1): (TS23, RNA in situ) PMID:21267068
- Dach1 (dachshund family transcription factor 1): (TS23, RNA in situ) PMID:21267068
- Kif26b (kinesin family member 26B): (TS23, RNA in situ) PMID:21267068
- Lnpk (lunapark, ER junction formation factor): (TS23, RNA in situ) PMID:21267068
- Slc14a1 (solute carrier family 14 (urea transporter), member 1): (TS23, RNA in situ)
- Dsg2 (desmoglein 2): (TS23, RNA in situ)
- Robo1 (roundabout guidance receptor 1): (TS23, RNA in situ) PMID:21267068
- Rprm (reprimo, TP53 dependent G2 arrest mediator candidate): (TS23, RNA in situ) PMID:21267068
- Tspan12 (tetraspanin 12): (TS23, RNA in situ)
- Unc5b (unc-5 netrin receptor B): (TS23, RNA in situ) PMID:21267068
- Osr1 (odd-skipped related transcription factor 1): (TS23, RNA in situ) PMID:21267068
- Gfra2 (glial cell line derived neurotrophic factor family receptor alpha 2): (TS23, RNA in situ) PMID:21267068
- Ptgis (prostaglandin I2 (prostacyclin) synthase): (TS23, RNA in situ) PMID:21267068
- Lysmd2 (LysM, putative peptidoglycan-binding, domain containing 2): (TS23, RNA in situ) PMID:21267068
- Col13a1 (collagen, type XIII, alpha 1): (TS23, RNA in situ) PMID:21267068
- Pof1b (premature ovarian failure 1B): (TS24, RNA in situ) PMID:17123869
- Tnc (tenascin C): (TS23, RNA in situ) PMID:21267068
- Usf1 (upstream transcription factor 1): (TS23, RNA in situ)
- Prrx1 (paired related homeobox 1): (TS23, RNA in situ) PMID:21267068
- Psmd12 (proteasome (prosome, macropain) 26S subunit, non-ATPase, 12): (TS23, RNA in situ) PMID:21267068
- Sorcs1 (sortilin-related VPS10 domain containing receptor 1): (TS23, RNA in situ) PMID:21267068
- Sall1 (spalt like transcription factor 1): (TS23, RNA in situ) PMID:21267068
- Prrx2 (paired related homeobox 2): (TS23, RNA in situ) PMID:21267068
- Hoxa11os (homeobox A11, opposite strand): (TS24, RNA in situ) PMID:7789268
- Dner (delta/notch-like EGF repeat containing): (TS23, RNA in situ) PMID:21267068
- Nfib (nuclear factor I/B): (TS23, RNA in situ)
- Abhd2 (abhydrolase domain containing 2): (TS23, RNA in situ) PMID:21267068
- Ar (androgen receptor): (TS23, RNA in situ) PMID:9533962
- Foxd2 (forkhead box D2): (TS23, RNA in situ) PMID:21267068
- Rtn4 (reticulon 4): (TS23, RNA in situ)
- Twist2 (twist basic helix-loop-helix transcription factor 2): (TS23, RNA in situ) PMID:21267068
- Runx3 (runt related transcription factor 3): (TS23, RNA in situ) PMID:21267068
- Hoxa11 (homeobox A11): (TS24, RNA in situ) PMID:7789268
- Ext1 (exostosin glycosyltransferase 1): (TS23, RNA in situ) PMID:21267068
- Tbx3 (T-box 3): (TS23, RNA in situ) PMID:21267068
- Ndrg2 (N-myc downstream regulated gene 2): (TS23, RNA in situ)
- Emb (embigin): (TS23, RNA in situ) PMID:21267068
- Zfp536 (zinc finger protein 536): (TS23, RNA in situ) PMID:21267068
- Crabp2 (cellular retinoic acid binding protein II): (TS23, RNA in situ) PMID:21267068
- Satb1 (special AT-rich sequence binding protein 1): (TS23, RNA in situ)
- Cdh2 (cadherin 2): (TS23, RNA in situ) PMID:21267068
- Msx2 (msh homeobox 2): (TS23, RNA in situ) PMID:21267068
- Phf6 (PHD finger protein 6): (TS23, RNA in situ) PMID:21267068
- Rtn2 (reticulon 2 (Z-band associated protein)): (TS23, RNA in situ)
- Daam2 (dishevelled associated activator of morphogenesis 2): (TS23, RNA in situ) PMID:21267068
- Klf4 (Kruppel-like transcription factor 4 (gut)): (TS23, RNA in situ) PMID:21267068
- Col23a1 (collagen, type XXIII, alpha 1): (TS23, RNA in situ) PMID:21267068
- Pdgfrl (platelet-derived growth factor receptor-like): (TS23, RNA in situ) PMID:21267068
- Frzb (frizzled-related protein): (TS23, RNA in situ) PMID:21267068
- Epha5 (Eph receptor A5): (TS23, knock-in reporter) PMID:19326470
- Lhx4 (LIM homeobox protein 4): (TS23, RNA in situ)
- Hoxb13 (homeobox B13): (TS23, RNA in situ)
- Upk3bl (uroplakin 3B-like): (TS23, RNA in situ)
- Syt13 (synaptotagmin XIII): (TS23, RNA in situ) PMID:21267068
- Snrpn (small nuclear ribonucleoprotein N): (TS23, RNA in situ) PMID:21267068
- Spats2l (spermatogenesis associated, serine-rich 2-like): (TS23, RNA in situ) PMID:21267068
- Arl8b (ADP-ribosylation factor-like 8B): (TS23, RNA in situ) PMID:21267068
- Cpd (carboxypeptidase D): (TS23, RNA in situ) PMID:21267068
- Zfhx3 (zinc finger homeobox 3): (TS23, RNA in situ) PMID:21267068
- Lsp1 (lymphocyte specific 1): (TS24, RNA in situ) PMID:7706408
- Npnt (nephronectin): (TS23, RNA in situ) PMID:21267068
- Cdh17 (cadherin 17): (TS23, RNA in situ)

Structure: glans of male genital tubercle
The glans of male genital tubercle (TS:23-TS:24) is the distal part of the genital tubercle of male, comprised of skin and mesenchyme of glans of male genital tubercle. Derived from distal genital tubercle of male. The distal end of the phallic urethra of male is located within the glans, including the urethral plate epithelium of male and part of the urethral tube epithelium of male. Becomes the glans penis at TS:25, when genital tubercle of male becomes penis.
Identifier: EMAPA:29252
Parent terms: is a glans of genital tubercle; part of genital tubercle of male
Child terms with annotated genes: mesenchyme of glans of male genital tubercle (21); skin of glans of male genital tubercle (22)
